Transcription factor: KAT7 (lysine acetyltransferase 7) (part 3 of 3)
Species: Homo sapiens
Database: TFLink, small- and large-scale evidence

Targets, continued:
RCN1, RCN2, RCOR1, RCOR2, RCOR3, RDH10, RDH14, RECK, RECQL, RECQL4, RECQL5, REEP4, REEP5, REL, RELA, RELL2, RELT, REN, REP15, REPIN1, REPS1, RER1, RERE, RESF1, RESP18,
REST, RETREG2, REV1, REXO1, REXO2, REXO4, REXO5, RFC1, RFC2, RFC3, RFC4, RFFL, RFK, RFLNA, RFNG, RFT1, RFWD3, RFX1, RFX2, RFX5, RFX7, RFXANK, RGL1, RGL3, RGMB,
RGPD8, RGS11, RGS14, RGS2, RGS20, RGS4, RGS5, RGS9, RHBDD1, RHBDD2, RHBDD3, RHBDF1, RHBDF2, RHCE, RHCG, RHEB, RHEBL1, RHEX, RHNO1, RHOA, RHOB, RHOBTB1, RHOBTB2, RHOBTB3, RHOC,
RHOF, RHOG, RHOQ, RHOT1, RHOT2, RIBC1, RIC8A, RIC8B, RICTOR, RIDA, RIGI, RILP, RILPL2, RIN1, RING1, RINT1, RIOK1, RIOK3, RIOX2, RIPK1, RIPK2, RIPOR1, RLIG1, RMDN1, RMDN2,
RMDN3, RMI2, RMND1, RMND5B, RMP64, RNASE11, RNASEH1, RNASEH2B, RNASEH2C, RNASEK, RNASEK-C17orf49, RND2, RNF10, RNF103, RNF11, RNF111, RNF113A, RNF114, RNF121, RNF123, RNF126, RNF128, RNF13, RNF130, RNF138,
RNF139, RNF14, RNF141, RNF144B, RNF145, RNF149, RNF166, RNF167, RNF168, RNF169, RNF170, RNF181, RNF187, RNF19A, RNF19B, RNF2, RNF207, RNF208, RNF214, RNF216, RNF220, RNF25, RNF31, RNF38, RNF4,
RNF40, RNF44, RNF6, RNF7, RNFT1, RNFT2, RNH1, RNMT, RNPC3, RNPS1, RO60, ROBO1, ROCK1, ROCK2, ROGDI, ROM1, ROMO1, ROR1, RPA1, RPA3, RPAIN, RPAP1, RPAP2, RPAP3, RPGR,
RPGRIP1, RPGRIP1L, RPH3AL, RPL10, RPL11, RPL12, RPL13, RPL13A, RPL14, RPL15, RPL17, RPL17-C18orf32, RPL18, RPL18A, RPL19, RPL21, RPL22, RPL22L1, RPL23, RPL23A, RPL24, RPL26, RPL26L1, RPL27, RPL27A,
RPL28, RPL29, RPL3, RPL30, RPL32, RPL34, RPL36, RPL36A, RPL36A-HNRNPH2, RPL37, RPL37A, RPL39, RPL5, RPL6, RPL7, RPL7A, RPL7L1, RPL8, RPL9, RPLP0, RPLP1, RPLP2, RPP14, RPP25L, RPP38,
RPRD1A, RPRD1B, RPRD2, RPS10, RPS10-NUDT3, RPS11, RPS12, RPS13, RPS14, RPS15, RPS15A, RPS16, RPS17, RPS18, RPS19, RPS19BP1, RPS2, RPS20, RPS21, RPS23, RPS24, RPS25, RPS26, RPS27, RPS27A,
RPS27L, RPS29, RPS3, RPS3A, RPS4X, RPS4Y1, RPS5, RPS6KA3, RPS6KA4, RPS6KA5, RPS6KB2, RPS6KC1, RPS6KL1, RPS7, RPS8, RPSA, RPTOR, RPUSD1, RPUSD2, RPUSD3, RRAGA, RRAS, RRAS2, RRBP1, RREB1,
RRM1, RRM2, RRM2B, RRP1, RRP12, RRP15, RRP1B, RRP36, RRP7A, RRP8, RRP9, RS1, RSAD1, RSBN1, RSBN1L, RSF1, RSL1D1, RSL24D1, RSPH3, RSRP1, RTCA, RTEL1, RTEL1-TNFRSF6B, RTF2, RTKN,
RTKN2, RTL10, RTN3, RTN4, RTN4IP1, RTN4R, RTRAF, RTTN, RUBCN, RUFY1, RUFY2, RUFY3, RUMY1, RUMY2, RUMY4, RUNDC3B, RUNX1, RUNX2, RUSC1, RUSF1, RWDD1, RWDD2A, RWDD2B, RWDD3, RXRB,
RXYLT1, S100A11, S100A16, S100A2, S100P, S100PBP, SAAL1, SACK1G, SACM1L, SAE1, SAFB, SAFB2, SALL1, SAMD13, SAMD15, SAMD4A, SAMD4B, SAMD5, SAMTOR, SANBR, SAP130, SAP18, SAP30, SAP30BP, SAP30L,
SAPCD2, SAR1A, SAR1B, SARAF, SARM1, SARNP, SART3, SAT1, SAT2, SATB1, SATB2, SAV1, SAXO1, SAXO2, SAXO4, SAXO5, SAYSD1, SBDS, SBNO1, SBNO2, SCAF1, SCAF11, SCAF4, SCAF8, SCAI,
SCAMP2, SCAMP4, SCAMP5, SCAND3, SCAP, SCAPER, SCARB2, SCD, SCFD1, SCG3, SCGN, SCLT1, SCLY, SCMH1, SCML2, SCN1A, SCN8A, SCNN1G, SCO1, SCO2, SCOC, SCP2, SCRIB, SCRN1, SCRN2,
SCRT1, SCUBE1, SCYL1, SDAD1, SDC1, SDC4, SDCBP, SDCBP2, SDCCAG8, SDE2, SDF2, SDF2L1, SDF4, SDHAF1, SDHAF3, SDHB, SDHD, SDSL, SEC11A, SEC11C, SEC13, SEC14L1, SEC14L2, SEC22A, SEC22C,
SEC23A, SEC23IP, SEC24A, SEC24B, SEC24C, SEC31A, SEC61A1, SEC61A2, SEC61B, SEC61G, SEC63, SECISBP2, SECISBP2L, SECTM1, SEH1L, SEL1L, SEL1L2, SELENOF, SELENOI, SELENOP, SELENOW, SEM1, SEMA3B, SEMA3C, SEMA3F,
SEMA3G, SEMA4B, SEMA4C, SEMA6A, SENP2, SENP3, SENP3-EIF4A1, SENP6, SENP8, SEPHS1, SEPHS2, SEPSECS, SEPTIN1, SEPTIN10, SEPTIN11, SEPTIN2, SEPTIN7, SEPTIN8, SEPTIN9, SERBP1, SERF2, SERGEF, SERINC4, SERINC5, SERPINA1,
SERPINA10, SERPINA11, SERPINA6, SERPINB1, SERPINB6, SERPINB8, SERPINE1, SERPINF1, SERPINI1, SERTAD2, SERTAD3, SESN1, SESN2, SET, SETD1B, SETD2, SETD3, SETD4, SETD6, SETD7, SETD9, SETDB1, SETDB2, SEZ6, SF1,
SF3A1, SF3A2, SF3A3, SF3B5, SF3B6, SFPQ, SFSWAP, SFT2D1, SFXN1, SFXN5, SGK1, SGK3, SGMS1, SGO2, SGPL1, SGPP1, SGSH, SGSM2, SH2B1, SH2B2, SH2B3, SH2D7, SH3BGR, SH3BP1, SH3BP2,
SH3BP4, SH3D19, SH3GL1, SH3GLB2, SH3PXD2A, SH3RF1, SH3TC1, SH3YL1, SHANK2, SHARPIN, SHBG, SHC2, SHC4, SHCBP1, SHF, SHISA4, SHKBP1, SHLD2, SHLD3, SHMT1, SHOC2, SHPK, SHQ1, SHROOM1, SHROOM3,
SIAH1, SIAH2, SIDT2, SIGMAR1, SIK2, SIKE1, SIL1, SIN3A, SIN3B, SINHCAF, SIPA1L1, SIRAL2, SIRT1, SIRT2, SIRT3, SIRT5, SIRT6, SIRT7, SIVA1, SIX4, SIX5, SKA2, SKA3, SKI, SKIC2,
SKIC3, SKIC8, SKIDA1, SKP1, SLAIN2, SLBP, SLC10A7, SLC12A1, SLC12A2, SLC12A4, SLC12A5, SLC12A6, SLC12A7, SLC12A8, SLC13A5, SLC15A4, SLC16A1, SLC16A5, SLC16A6, SLC17A8, SLC17A9, SLC18B1, SLC1A4, SLC1A5, SLC20A1,
SLC20A2, SLC22A11, SLC22A23, SLC22A4, SLC22A5, SLC23A1, SLC23A2, SLC24A1, SLC25A10, SLC25A11, SLC25A12, SLC25A14, SLC25A15, SLC25A16, SLC25A19, SLC25A23, SLC25A24, SLC25A25, SLC25A28, SLC25A29, SLC25A3, SLC25A30, SLC25A33, SLC25A36, SLC25A37,
SLC25A38, SLC25A39, SLC25A4, SLC25A40, SLC25A43, SLC25A44, SLC25A53, SLC25A6, SLC26A11, SLC26A6, SLC27A1, SLC27A2, SLC27A3, SLC27A4, SLC27A5, SLC29A1, SLC2A1, SLC2A11, SLC2A2, SLC2A4, SLC2A4RG, SLC2A6, SLC2A8, SLC30A3, SLC30A4,
SLC30A5, SLC30A6, SLC30A7, SLC30A9, SLC31A1, SLC31A2, SLC33A1, SLC33A2, SLC34A3, SLC35A3, SLC35A4, SLC35A5, SLC35B1, SLC35B3, SLC35C1, SLC35D1, SLC35D2, SLC35D4, SLC35E1, SLC35E2B, SLC35F2, SLC35F5, SLC35F6, SLC35G1, SLC35G2,
SLC35H1, SLC36A1, SLC36A4, SLC37A1, SLC37A3, SLC38A1, SLC38A10, SLC38A12, SLC38A2, SLC38A4, SLC38A6, SLC38A7, SLC38A9, SLC39A1, SLC39A10, SLC39A11, SLC39A13, SLC39A14, SLC39A3, SLC39A6, SLC39A7, SLC39A9, SLC3A2, SLC40A1, SLC43A1,
SLC43A2, SLC44A1, SLC44A3, SLC45A4, SLC48A1, SLC49A4, SLC4A1AP, SLC4A2, SLC4A7, SLC50A1, SLC51A, SLC52A2, SLC5A3, SLC5A6, SLC60A1, SLC61A1, SLC66A1, SLC66A2, SLC66A3, SLC67A1, SLC67A2, SLC6A12, SLC6A6, SLC6A8, SLC71A2,
SLC75A1, SLC7A2, SLC7A5, SLC7A6, SLC7A6OS, SLC8B1, SLC9A1, SLC9A5, SLC9A6, SLC9D1, SLCO4A1, SLCO4C1, SLF1, SLF2, SLIRP, SLIRP-OT1, SLMAP, SLTM, SLU7, SLX9, SMAD1, SMAD2, SMAD3, SMAD4, SMAD5,
SMAD7, SMAGP, SMAP1, SMAP2, SMARCA2, SMARCA4, SMARCAD1, SMARCAL1, SMARCD1, SMARCD2, SMARCD3, SMARCE1, SMC1A, SMC2, SMC3, SMC4, SMC5, SMC6, SMCHD1, SMCO4, SMCR8, SMDT1, SMG1, SMG5, SMG6,
SMG7, SMG8, SMG9, SMIM12, SMIM13, SMIM14, SMIM15, SMIM19, SMIM26, SMIM29, SMIM30, SMIM7, SMIM8, SMLR1, SMN1, SMNDC1, SMO, SMOC1, SMOX, SMPD3, SMPD4, SMS, SMTN, SMUG1, SMURF2,
SMYD2, SMYD4, SMYD5, SNAP23, SNAP29, SNAPC2, SNAPC3, SNAPC4, SNAPC5, SNF8, SNIP1, SNRK, SNRNP200, SNRNP25, SNRNP27, SNRNP35, SNRNP40, SNRNP48, SNRNP70, SNRPA1, SNRPB2, SNRPC, SNRPD1, SNRPD2, SNRPD3,
SNRPE, SNRPF, SNRPG, SNRPN, SNTA1, SNTB1, SNTB2, SNTG1, SNU13, SNUPN, SNURF, SNW1, SNX1, SNX10, SNX12, SNX13, SNX14, SNX15, SNX16, SNX17, SNX24, SNX25, SNX29, SNX30, SNX33,
SNX5, SNX6, SNX8, SNX9, SOAT1, SOBP, SOCS1, SOCS2, SOCS3, SOCS4, SOCS6, SOCS7, SOD1, SOD2, SON, SORBS2, SORBS3, SORL1, SORT1, SOS1, SOS2, SOWAHC, SOX12, SOX13, SOX18,
SOX5, SOX7, SOX8, SP1, SP100, SP140L, SP3, SP5, SP6, SP7, SPA17, SPACA5, SPACA9, SPAG16, SPAG4, SPAG7, SPAG8, SPAG9, SPAST, SPATA12, SPATA17, SPATA2, SPATA20, SPATA6L, SPATS2,
SPATS2L, SPC25, SPCS1, SPCS2, SPCS3, SPDL1, SPECC1, SPEG, SPEN, SPESP1, SPG11, SPG21, SPG7, SPHK1, SPHK2, SPIDR, SPIN1, SPIN2B, SPIN3, SPIN4, SPINDOC, SPIRE1, SPIRE2, SPMIP4, SPMIP5,
SPMIP6, SPNS1, SPOCD1, SPOCK2, SPON2, SPOP, SPOUT1, SPPL2A, SPPL2B, SPPL3, SPRED1, SPRED2, SPRTN, SPRY1, SPRY2, SPRYD4, SPRYD7, SPSB1, SPSB2, SPTAN1, SPTB, SPTBN1, SPTLC2, SPTSSA, SQLE,
SQSTM1, SRA1, SRARP, SRBD1, SRC, SRCAP, SRCIN1, SRD5A1, SREBF2, SREK1IP1, SRFBP1, SRGAP1, SRGAP2, SRGAP2B, SRGAP2C, SRGAP3, SRI, SRM, SRP14, SRP19, SRP68, SRP72, SRPK1, SRPK2, SRPRA,
SRPRB, SRR, SRRD, SRRM1, SRRM3, SRRM5, SRRT, SRSF1, SRSF10, SRSF11, SRSF2, SRSF3, SRSF5, SRSF6, SRSF7, SRSF8, SRSF9, SS18, SS18L1, SS18L2, SSB, SSBP1, SSBP2, SSBP3, SSBP4,
SSC4D, SSH1, SSH2, SSH3, SSR1, SSR2, SSR3, SSRP1, SSU72, SSUH2, ST13, ST3GAL5, ST3GAL6, ST6GAL1, ST6GALNAC6, ST7L, STAG1, STAG2, STAM, STAMBP, STAP2, STARD10, STARD3, STARD6, STARD7,
STAT1, STAT3, STAT5B, STAT6, STAU1, STAU2, STC2, STEAP1, STEAP2, STEAP3, STEEP1, STIL, STIM1, STIP1, STK10, STK16, STK17A, STK17B, STK24, STK25, STK26, STK3, STK32C, STK33, STK36,
STK4, STK40, STKLD1, STMN1, STMN3, STMP1, STN1, STOML1, STOML2, STON2, STPG1, STRADA, STRBP, STRIP1, STRN4, STT3A, STT3B, STUB1, STX10, STX16, STX16-NPEPL1, STX18, STX3, STX5, STX6,
STX7, STX8, STXBP1, STXBP5, STXBP6, STYXL1, SUB1, SUCLA2, SUCLG2, SUCO, SUDS3, SUFU, SUGCT, SUGP1, SUGP2, SUGT1, SULT1A1, SULT1A2, SULT2A1, SULT6B1, SUMF2, SUMO1, SUMO2, SUN1, SUN2,
SUN3, SUPT16H, SUPT20H, SUPT3H, SUPT4H1, SUPT5H, SUPT6H, SUPT7L, SURF1, SURF2, SURF4, SUSD6, SUV39H2, SUZ12, SVBP, SVIL, SVIP, SVOP, SWAP70, SYAP1, SYBU, SYCE3, SYCP2, SYDE2, SYK,
SYMPK, SYN1, SYN3, SYNC, SYNCRIP, SYNGAP1, SYNJ1, SYNJ2, SYNJ2BP, SYNJ2BP-COX16, SYNM, SYNRG, SYP, SYPL1, SYT7, SYTL1, SYVN1, SZRD1, SZT2, TAB1, TAB2, TACC1, TACC2, TACC3, TACO1,
TADA1, TADA3, TAF11, TAF12, TAF15, TAF1A, TAF1B, TAF1C, TAF1D, TAF2, TAF3, TAF4, TAF5, TAF5L, TAF6, TAF9, TAFA2, TAFA4, TAFA5, TAFAZZIN, TALDO1, TAMM41, TANGO2, TAOK1, TAOK2,
TAOK3, TAP1, TAP2, TAPBPL, TAPT1, TARBP1, TARBP2, TARDBP, TARS2, TARS3, TAS1R1, TAS2R14, TASOR2, TASP1, TATDN1, TATDN3, TAX1BP3, TBC1D13, TBC1D14, TBC1D16, TBC1D17, TBC1D19, TBC1D2, TBC1D22A, TBC1D23,
TBC1D25, TBC1D31, TBC1D32, TBC1D4, TBC1D5, TBC1D7, TBC1D8, TBC1D9B, TBCB, TBCC, TBCCD1, TBCD, TBCEL, TBCK, TBKBP1, TBL1X, TBL1XR1, TBL2, TBL3, TBP, TBPL1, TBX1, TBX2, TBX3, TBXAS1,
TCAF1, TCAF2C, TCAIM, TCEA1, TCEA2, TCEANC2, TCERG1, TCF12, TCF25, TCF3, TCF7, TCF7L2, TCHP, TCIM, TCOF1, TCP1, TCP11L2, TCTA, TCTN3, TDP1, TDP2, TDRD3, TDRD7, TDRKH, TDRP,
TEAD1, TEAD2, TEAD3, TEAD4, TEC, TECPR1, TECPR2, TEDC1, TEFM, TELO2, TEN1, TENM3, TENT2, TENT4A, TENT4B, TENT5A, TEP1, TEPSIN, TERF1, TERF2, TERF2IP, TESC, TESK1, TET1, TET2,
TET3, TEX10, TEX22, TEX261, TEX38, TEX9, TFAM, TFAP2A, TFAP4, TFB2M, TFDP1, TFE3, TFEB, TFG, TFPI, TFPT, TFR2, TFRC, TGDS, TGFA, TGFBI, TGFBR1, TGFBR2, TGFBRAP1, TGIF1,
TGIF2, TGIF2-RAB5IF, TGM2, TGS1, THADA, THAP1, THAP11, THAP12, THAP2, THAP4, THAP5, THAP7, THAP8, THAP9, THEM4, THNSL1, THOC1, THOC3, THOC5, THOC7, THOP1, THSD4, THTPA, THUMPD1, THUMPD2,
THUMPD3, THYN1, TIA1, TIAL1, TICAM1, TICAM2, TIFA, TIGAR, TIGD1, TIGD2, TIGD4, TIGD5, TIMM10, TIMM17A, TIMM21, TIMM22, TIMM23, TIMM23B, TIMM29, TIMM44, TIMM8A, TIMM8B, TIMMDC1, TIMP1, TIMP3,
TINF2, TIPARP, TIPE1, TIPIN, TIPRL, TIRAP, TJAP1, TJP2, TJP3, TK1, TK2, TKFC, TKT, TLCD3A, TLCD3B, TLCD4, TLCD4-RWDD3, TLE1, TLE3, TLE6, TLK1, TLK2, TLL2, TLN1, TLN2,
TM2D1, TM2D2, TM2D3, TM4SF1, TM4SF5, TM7SF2, TM9SF1, TM9SF2, TM9SF3, TMA7, TMBIM1, TMBIM6, TMC6, TMC7, TMCC1, TMCO1, TMCO4, TMCO6, TMED10, TMED2, TMED7, TMED9, TMEM101, TMEM106A, TMEM106B,
TMEM107, TMEM109, TMEM11, TMEM121, TMEM123, TMEM126A, TMEM127, TMEM128, TMEM129, TMEM132B, TMEM134, TMEM135, TMEM138, TMEM140, TMEM141, TMEM144, TMEM14B, TMEM14C, TMEM150A, TMEM161A, TMEM161B, TMEM165, TMEM167A, TMEM167B, TMEM169,
TMEM170A, TMEM175, TMEM177, TMEM179B, TMEM18, TMEM182, TMEM184B, TMEM184C, TMEM185A, TMEM186, TMEM191B, TMEM191C, TMEM192, TMEM198, TMEM203, TMEM208, TMEM209, TMEM214, TMEM216, TMEM217, TMEM219, TMEM220, TMEM223, TMEM229B, TMEM230,
TMEM231, TMEM232, TMEM234, TMEM237, TMEM242, TMEM243, TMEM248, TMEM25, TMEM250, TMEM254, TMEM256, TMEM256-PLSCR3, TMEM258, TMEM260, TMEM263, TMEM266, TMEM267, TMEM268, TMEM272, TMEM33, TMEM35B, TMEM37, TMEM38A, TMEM39A, TMEM41A,
TMEM41B, TMEM44, TMEM45A, TMEM50A, TMEM50B, TMEM59, TMEM60, TMEM62, TMEM63A, TMEM63B, TMEM64, TMEM65, TMEM67, TMEM68, TMEM69, TMEM70, TMEM74B, TMEM79, TMEM80, TMEM82, TMEM87B, TMEM97, TMEM9B, TMPPE, TMSB10,
TMSB4X, TMT1B, TMTC2, TMTC3, TMTC4, TMUB1, TMUB2, TMX2, TNFAIP1, TNFAIP2, TNFAIP3, TNFAIP8, TNFRSF10A, TNFRSF12A, TNFRSF1A, TNFRSF21, TNFSF12, TNFSF13, TNFSF4, TNIK, TNIP1, TNIP2, TNK2, TNNI2, TNNI3K,
TNPO1, TNPO2, TNRC18, TNRC6A, TNRC6B, TNS1, TNS2, TNS3, TOB1, TOB2, TOE1, TOGARAM1, TOM1, TOM1L1, TOMM22, TOMM40, TOMM5, TOMM7, TOMM70, TONSL, TOP2B, TOP3A, TOP3B, TOP6BL, TOPORS,
TOR1A, TOR1AIP1, TOR1AIP2, TOR1B, TOX2, TOX3, TOX4, TP53, TP53BP1, TP53BP2, TP53I13, TP53INP1, TP53RK, TP53TG5, TPCN2, TPD52, TPD52L1, TPGS1, TPH2, TPI1, TPK1, TPM1, TPM4, TPP2, TPR,
TPRA1, TPRN, TPST1, TPT1, TPX2, TRA2A, TRA2B, TRABD2A, TRABD2B, TRAF2, TRAF3, TRAF4, TRAF6, TRAF7, TRAK1, TRAK2, TRAM1, TRAM2, TRAP1, TRAPPC1, TRAPPC10, TRAPPC13, TRAPPC14, TRAPPC2, TRAPPC2B,
TRAPPC2L, TRAPPC4, TRAPPC5, TRAPPC6B, TRAPPC8, TRAPPC9, TRDMT1, TREX1, TRIAP1, TRIB1, TRIB3, TRIM11, TRIM2, TRIM23, TRIM24, TRIM25, TRIM26, TRIM28, TRIM32, TRIM33, TRIM35, TRIM36, TRIM37, TRIM4, TRIM41,
TRIM46, TRIM47, TRIM50, TRIM52, TRIM56, TRIM59, TRIM65, TRIM69, TRIM7, TRIOBP, TRIP10, TRIP12, TRIP13, TRIP4, TRIP6, TRIQK, TRIR, TRIT1, TRMT1, TRMT10C, TRMT11, TRMT112, TRMT2A, TRMT44, TRMT5,
TRMT6, TRMT61B, TRMU, TRNAU1AP, TRNP1, TRNT1, TRPC4AP, TRPM4, TRPM7, TRPV4, TRUB1, TRUB2, TSACC, TSC22D1, TSC22D2, TSC22D4, TSEN15, TSEN34, TSEN54, TSFM, TSG101, TSGA10, TSHZ1, TSLIG1, TSLIG3A,
TSLIG3B, TSLIG3C, TSN, TSNARE1, TSNAX, TSNAX-DISC1, TSNAXIP1, TSPAN10, TSPAN17, TSPAN3, TSPAN4, TSPAN9, TSPOAP1, TSPYL2, TSR1, TSSK3, TST, TSTD1, TSTD2, TSTD3P, TTBK2, TTC1, TTC12, TTC13, TTC14,
TTC16, TTC17, TTC19, TTC21A, TTC21B, TTC23, TTC27, TTC28, TTC3, TTC32, TTC33, TTC38, TTC39C, TTC4, TTC6, TTC7A, TTC8, TTC9, TTC9C, TTF1, TTI1, TTI2, TTL, TTLL1, TTLL11,
TTLL12, TTLL4, TTPAL, TUBA1C, TUBA4A, TUBA8, TUBB, TUBB2A, TUBB3, TUBB4B, TUBD1, TUBE1, TUBG2, TUBGCP3, TUBGCP5, TUBGCP6, TUFM, TULP3, TULP4, TUSC1, TUSC2, TUT1, TUT4, TUT7, TVP23B,
TVP23C, TWF1, TWF2, TWNK, TWSG1, TXLNA, TXLNG, TXN2, TXNDC11, TXNDC12, TXNDC15, TXNDC16, TXNDC17, TXNDC5, TXNIP, TXNL1, TXNL4A, TXNL4B, TXNRD1, TXNRD2, TXNRD3, TYK2, TYMP, TYMS, TYRO3,
TYW1, TYW3, TYW5, TZMP1, U2AF2, U2SURP, UACA, UAP1L1, UBA1, UBA2, UBA3, UBA5, UBA52, UBA6, UBA7, UBAC2, UBALD1, UBALD2, UBAP1, UBAP2L, UBASH3B, UBB, UBC, UBE2B, UBE2D1,
UBE2D2, UBE2D3, UBE2E1, UBE2E3, UBE2G1, UBE2H, UBE2I, UBE2J2, UBE2K, UBE2L3, UBE2L6, UBE2M, UBE2N, UBE2Q1, UBE2Q2, UBE2Q2P16, UBE2R2, UBE2S, UBE2V2, UBE2Z, UBE3A, UBE3D, UBE4A, UBE4B, UBL4A,
UBL5, UBL7, UBN1, UBOX5, UBQLN1, UBQLN2, UBQLN4, UBR1, UBR2, UBR3, UBR4, UBR5, UBTF, UBXN1, UBXN11, UBXN2A, UBXN2B, UBXN4, UBXN6, UBXN8, UCHL3, UCHL5, UCK1, UCP2, UEVLD,
UFD1, UFSP1, UGCG, UGDH, UGGT1, UGGT2, UGT2A3, UHMK1, UHRF2, UIMC1, ULK1, ULK4, UMPS, UNC119, UNC119B, UNC45A, UNC50, UNC79, UNC80, UNC93B1, UNKL, UPF1, UPF3A, UPK3BL1, UPP1,
UPP2, UQCC3, UQCC4, UQCC5, UQCC6, UQCR10, UQCRC1, UQCRC2, UQCRH, UQCRQ, URB1, URB2, URGCP, URGCP-MRPS24, URI1, UROD, UROS, USB1, USF2, USF3, USH1G, USHBP1, USO1, USP1, USP10,
USP11, USP12, USP13, USP14, USP15, USP19, USP2, USP22, USP24, USP25, USP28, USP3, USP30, USP31, USP32, USP33, USP34, USP36, USP37, USP38, USP39, USP40, USP42, USP45, USP46,
USP47, USP48, USP53, USP54, USP7, USP8, USPL1, UTP11, UTP18, UTP20, UTP25, UTP4, UTP6, UTRN, UTS2B, UVRAG, UVSSA, UXS1, VAC14, VAMP1, VAMP2, VAMP3, VAMP4, VAMP7, VAMP8,
VAPA, VAPB, VARS2, VASP, VAT1, VAV2, VCF1, VCP, VCPIP1, VCPKMT, VDAC1, VDAC2, VDAC3, VEGFA, VEGFB, VEZT, VGF, VGLL4, VHL, VIL1, VILL, VIPAS39, VIRMA, VKORC1, VKORC1L1,
VLDLR, VMA21, VMA22, VMP1, VPS11, VPS13A, VPS13B, VPS13D, VPS18, VPS25, VPS26B, VPS26C, VPS28, VPS33A, VPS33B, VPS36, VPS37A, VPS37B, VPS37D, VPS39, VPS41, VPS45, VPS4B, VPS51, VPS52,
VPS54, VPS72, VPS8, VPS9D1, VRK1, VRK2, VRK3, VRTN, VSIG10, VSIG2, VSNL1, VTA1, VTI1A, VTI1B, VTN, VWA1, VWA8, WAC, WAPL, WARS1, WARS2, WASF1, WASF2, WASHC2A, WASHC2C,
WASHC4, WASHC5, WASL, WBP1, WBP11, WBP1L, WBP2, WBP4, WDFY1, WDFY3, WDHD1, WDPCP, WDR1, WDR11, WDR12, WDR18, WDR24, WDR25, WDR26, WDR27, WDR31, WDR35, WDR36, WDR41, WDR43,
WDR45, WDR46, WDR47, WDR48, WDR5, WDR53, WDR54, WDR59, WDR5B, WDR6, WDR62, WDR70, WDR73, WDR77, WDR83, WDR83OS, WDR87, WDR90, WDR91, WDSUB1, WEE1, WFDC3, WHAMM, WHRN, WIPF2,
WIPI1, WIPI2, WIZ, WNT10A, WNT2B, WRAP53, WRAP73, WRN, WRNIP1, WSB1, WSB2, WTAP, WWC1, WWC2, WWC3, WWOX, WWP1, WWTR1, XBP1, XKR9, XPC, XPNPEP3, XPO1, XPO4, XPO5,
XPO6, XPO7, XPOT, XRCC3, XRCC4, XRCC6, XRN1, XRN2, XRRA1, XTBD1, XXYLT1, XYLB, YAE1, YAF2, YAP1, YARS1, YBEY, YBX1, YBX3, YEATS4, YIF1A, YIF1B, YIPF1, YIPF2, YIPF3,
YIPF4, YIPF5, YIPF7, YJU2B, YKT6, YLPM1, YME1L1, YOD1, YPEL3, YPEL5, YRDC, YTHDC1, YTHDC2, YTHDF1, YTHDF2, YTHDF3, YWHAE, YWHAH, YWHAQ, YWHAZ, YY1, YY1AP1, ZBBX, ZBED11, ZBED3,
ZBED4, ZBED5, ZBED6, ZBED8, ZBED8L, ZBTB1, ZBTB12, ZBTB14, ZBTB17, ZBTB2, ZBTB20, ZBTB21, ZBTB24, ZBTB26, ZBTB33, ZBTB35, ZBTB37, ZBTB38, ZBTB39, ZBTB4, ZBTB41, ZBTB43, ZBTB44, ZBTB45, ZBTB46,
ZBTB48, ZBTB49, ZBTB6, ZBTB7A, ZBTB7B, ZBTB8A, ZBTB9, ZC2HC1A, ZC2HC1C, ZC3H10, ZC3H11A, ZC3H12A, ZC3H12C, ZC3H14, ZC3H15, ZC3H18, ZC3H4, ZC3H6, ZC3H7A, ZC3H7B, ZC3HAV1, ZC3HAV1L, ZC3HC1, ZCCHC10, ZCCHC14,
ZCCHC17, ZCCHC2, ZCCHC4, ZCCHC7, ZCCHC8, ZCCHC9, ZCRB1, ZCWPW1, ZCWPW2, ZDHHC1, ZDHHC12, ZDHHC14, ZDHHC16, ZDHHC18, ZDHHC2, ZDHHC20, ZDHHC21, ZDHHC23, ZDHHC3, ZDHHC4, ZDHHC5, ZDHHC6, ZDHHC9, ZEB1, ZER1,
ZFAND1, ZFAND2A, ZFAND2B, ZFAND3, ZFAND5, ZFAND6, ZFC3H1, ZFHX2, ZFHX3, ZFP14, ZFP30, ZFP36, ZFP36L1, ZFP36L2, ZFP37, ZFP62, ZFP64, ZFP69, ZFP69B, ZFP90, ZFR, ZFTRAF1, ZFX, ZFYVE1, ZFYVE16,
ZFYVE19, ZFYVE21, ZFYVE9, ZGPAT, ZGRF1, ZHX1, ZHX1-C8orf76, ZHX3, ZIC2, ZIK1, ZKSCAN1, ZKSCAN2, ZKSCAN3, ZKSCAN7, ZKSCAN8, ZMAT2, ZMAT5, ZMYM2, ZMYM4, ZMYND11, ZMYND12, ZMYND19, ZNF10, ZNF106, ZNF107,
ZNF112, ZNF114, ZNF117, ZNF12, ZNF121, ZNF134, ZNF140, ZNF142, ZNF143, ZNF148, ZNF16, ZNF165, ZNF174, ZNF181, ZNF189, ZNF19, ZNF195, ZNF20, ZNF200, ZNF202, ZNF205, ZNF207, ZNF212, ZNF213, ZNF217,
ZNF221, ZNF227, ZNF23, ZNF232, ZNF235, ZNF236, ZNF24, ZNF250, ZNF251, ZNF260, ZNF263, ZNF266, ZNF267, ZNF268, ZNF274, ZNF276, ZNF277, ZNF28, ZNF280C, ZNF280D, ZNF281, ZNF282, ZNF283, ZNF286B, ZNF292,
ZNF3, ZNF317, ZNF318, ZNF319, ZNF320, ZNF326, ZNF331, ZNF333, ZNF346, ZNF354A, ZNF354B, ZNF358, ZNF367, ZNF37A, ZNF385C, ZNF391, ZNF395, ZNF397, ZNF398, ZNF407, ZNF408, ZNF41, ZNF410, ZNF419, ZNF420,
ZNF425, ZNF430, ZNF431, ZNF432, ZNF433, ZNF436, ZNF439, ZNF44, ZNF441, ZNF442, ZNF443, ZNF45, ZNF451, ZNF460, ZNF461, ZNF468, ZNF473, ZNF474, ZNF48, ZNF480, ZNF484, ZNF485, ZNF487, ZNF490, ZNF493,
ZNF500, ZNF501, ZNF507, ZNF514, ZNF516, ZNF518A, ZNF519, ZNF521, ZNF526, ZNF528, ZNF529, ZNF540, ZNF543, ZNF546, ZNF549, ZNF550, ZNF551, ZNF552, ZNF554, ZNF558, ZNF561, ZNF563, ZNF564, ZNF565, ZNF569,
ZNF57, ZNF570, ZNF572, ZNF573, ZNF574, ZNF576, ZNF580, ZNF581, ZNF584, ZNF587, ZNF587B, ZNF589, ZNF592, ZNF593, ZNF596, ZNF599, ZNF600, ZNF609, ZNF613, ZNF614, ZNF616, ZNF619, ZNF620, ZNF621, ZNF622,
ZNF623, ZNF627, ZNF629, ZNF639, ZNF641, ZNF644, ZNF646, ZNF649, ZNF652, ZNF654, ZNF655, ZNF664, ZNF668, ZNF669, ZNF672, ZNF674, ZNF675, ZNF680, ZNF682, ZNF687, ZNF688, ZNF689, ZNF692, ZNF695, ZNF696,
ZNF697, ZNF699, ZNF7, ZNF70, ZNF700, ZNF701, ZNF704, ZNF706, ZNF707, ZNF709, ZNF710, ZNF714, ZNF717, ZNF721, ZNF74, ZNF746, ZNF747, ZNF76, ZNF761, ZNF765, ZNF768, ZNF770, ZNF773, ZNF774, ZNF775,
ZNF780A, ZNF780B, ZNF781, ZNF782, ZNF784, ZNF786, ZNF789, ZNF79, ZNF790, ZNF791, ZNF799, ZNF8, ZNF800, ZNF821, ZNF827, ZNF83, ZNF830, ZNF836, ZNF839, ZNF84, ZNF841, ZNF845, ZNF846, ZNF850, ZNF852,
ZNF875, ZNF878, ZNF891, ZNF91, ZNF92, ZNFX1, ZNG1C, ZNG1E, ZNG1F, ZNHIT1, ZNHIT6, ZNRD2, ZNRF1, ZNRF2, ZNRF3, ZPR1, ZRANB3, ZSCAN12, ZSCAN16, ZSCAN25, ZSCAN26, ZSCAN29, ZSCAN30, ZSCAN32, ZSCAN5A,
ZSCAN9, ZSWIM4, ZSWIM6, ZSWIM7, ZUP1, ZW10, ZWILCH, ZXDB, ZXDC, ZYX, ZZZ3
